alpha DNA polymerase:primase complex
Bos taurus, Gene Ontology annotations

A complex of four polypeptides, comprising large and small DNA polymerase alpha subunits and two primase subunits, which are capable of catalyzing the synthesis of an RNA primer on the lagging strand of replicating DNA and the subsequent synthesis of a small stretch of DNA. The smaller of the two primase subunits alone can catalyze oligoribonucleotide synthesis.

Identifier: GO:0005658
Synonyms: DNA polymerase alpha:primase complex; heterotetrameric polymerase alpha holoenzyme
Parent terms: is a DNA polymerase complex; is a nuclear DNA-directed RNA polymerase complex; part of nuclear replisome
Aspect: cellular component
Evidence codes: IBA biological aspect of ancestor; IEA electronic annotation; ISS sequence or structural similarity

Genes annotated directly (1):
- POLA2 (DNA polymerase alpha 2, accessory subunit): part of, IBA; ISS

Genes annotated directly: part of, IEA (4):
- POLA1 (DNA polymerase alpha 1, catalytic subunit)
- PRIM1 (DNA primase subunit 1)
- PRIM2 (DNA primase subunit 2)
- TWNK (twinkle mtDNA helicase)
